Gene group: Dna polymerase alpha-primase (DNAPOLA)
Species: Drosophila melanogaster
Database: FlyBase gene groups
Identifier: FBgg0001209
Parent terms: subgroup of Dna polymerases (DNAPOL)

Members (4):
- Prim2 (DNA primase subunit 2)
- Prim1 (DNA primase subunit 1)
- PolA1 (DNA polymerase alpha subunit 1)
- PolA2 (DNA polymerase alpha subunit 2)
